Therapeutic Target Database, clinical trial target

Drugs by highest clinical status
Phase 3: AP12009
Investigative: Lerdelimumab

Function: Transforming growth factor beta-2 proprotein: Precursor of the Latency-associated peptide (LAP) and Transforming growth factor beta-2 (TGF-beta-2) chains, which constitute the regulatory and active subunit of TGF-beta-2, respectively.
Class: Growth factor
Synonyms: Transforming growth factor beta-2 proprotein; TGF-beta 2; Polyergin; Glioblastoma-derived T-cell suppressor factor; G-TSF; Cetermin; BSC-1 cell growth inhibitor
Gene: TGFB2
Target: Transforming growth factor beta 2 (TGFB2)
